Gene set: lateral part of the lateral habenular nucleus
Species: Mus musculus
Database: Enrichr library Allen Brain Atlas
Set type: genes expressed above or below the brain average in a brain structure
Resource: http://www.brain-map.org/

Up-regulated or higher (301):
Aass, Abca4, Ace, Adam12, Adamts3, Aebp1, Agxt2, Ahnak, Aifm3, Akna, Amigo2, Ano1, Ap3b1, Aqp1, Atp11a, Baz1b, Bbx, Btbd3, Btnl2, C11ORF88, C15ORF26, C16ORF52, C1galt1c1, C1ORF189, C1qtnf6,
C9ORF117, Ca9, Cables1, Cacfd1, Capsl, Carmil1, Cbfa2t3, Ccdc18, Ccl25, Cd63, Cd9, Cdc14a, Cdhr4, Cecr2, Cemip2, Chrna10, Chrna3, Chrnb3, Chst10, Chst2, Chst7, Cldn2, Cldn4, CLEC18B, Clec4a2,
Cltrn, Clvs2, Cnmd, Cnnm2, Cnst, Col8a1, Cpxm1, Cramp1, Crb1, Csrp2, Ctnnbip1, Ctsc, CYP21A2, Cyp7b1, Cys1, Dab2, Dcakd, Ddx55, Ddx59, Dennd2b, Dlgap5, Dnai4, Dnajc3, Dnali1, Drc11,
Dsp, Dyrk1b, Ebpl, Efemp1, Efhc1, Efhc2, Efna4, Efs, Egf, Elf1, Elfn1, Elovl7, Emg1, Endog, Enkur, Epha1, Epha7, Ephx2, Exoc3l2, Fads2, Fam161a, Fhad1, Frem1, Fut7, Fzd7,
Gal3st2, Galnt7, Gata1, Gdpd5, Gfra1, Gigyf2, Gpr139, Gpr151, Gpr4, Gprin2, Gpx1, Grem1, Grik4, Grin2d, Grip2, Grk5, Gstm2, H13, Hao2, Hc, Hephl1, Hjv, Id1, Idh2, Ifi204,
Ift46, Inmt, Ints3, Iqub, Irx1, Itch, Itgb2, Kctd19, Kdm6a, KIAA0391, Kif9, Kiss1r, Klrb1, Kmt5a, Lama5, Lamc3, Lbh, Lbx1, Lct, Lhfpl2, LOC100506944, LOC102288414, Lratd2, Lrp10, Lrp8,
Lrrc46, Lrrn3, Lrrtm4, Ly6g6c, Lypd5, Lyz1, Man2b2, Maoa, Map3k6, Mcm3, Mcub, Mdfi, Mettl27, MGC50722, Minar1, Mitf, Mlf1, Mmut, Morn2, Mphosph10, Msx1, Musk, Mxra8, Myo7a, Necab2,
Nek7, Npr1, Nsmce4a, Nt5e, Ntf3, Obscn, Oprm1, Or14j1, Orai2, Otx2, Parp4, Parvb, Pcgf5, Pcgf6, Pcolce, Pde12, Pdx1, Phf2, Piwil4, Pjvk, Plk5, Pltp, Postn, Pou4f1, Ppil6,
Prkar2a, Prkcq, Prox1, Ptpdc1, Ptpn14, Pus10, Qrich2, Rab7, Rap1b, Rgn, Rgs5, Ring1, RNASET2, Robo1, Rps10, Rps17, Rrm2, RSPH3, Rspo3, Rtl6, Rybp, Scrn1, Scube1, Scube3, Sdad1,
Sema3d, Sema5a, Serpinf2, Serpinh1, Sh3gl1, Shisal1, Slc13a4, Slc15a4, Slc26a1, Slc39a11, Slc39a6, Slc7a11, Smpdl3a, Smurf2, Sned1, Snrnp48, Snx29, Sorbs3, Spag16, Spen, Stxbp3, Stxbp4, Sulf1, Syt6, Tac2,
Tafa4, Taok2, Tbc1d9, Tdo2, Tdrd1, Tekt1, Tgfb2, Timp3, Tlcd2, Tlr9, Tm4sf20, Tmem108, Tmem131l, Tmem176b, Tmem229a, Tmem89, Tmprss15, Tnfaip2, Tnfrsf25, Tpst1, Traf3ip2, Trim36, Trpm3, Ttc16, Ttc29,
Ttll8, Uap1l1, Ubxn1, Ubxn10, Ugt3a1, Usp18, Vav2, Vhl, Vim, Vps13c, Wdfy1, Wdr38, Wdr43, Wdr91, Wfdc1, Wfikkn2, Wif1, Wt1, Xkr9, Zfp146, Zfp579, Zic5, Zkscan5, Zmym2, Zmym4,
Zpbp

Down-regulated or lower (300):
Negr1, Spint1, Fbxo2, Agtr1a, Txk, Rara, Dctd, Rab30, Sstr3, Igf2bp1, Mylpf, Mtbp, Eps8l3, Kcnc4, Gdf7, Cybrd1, Serpine1, Mthfd2, Lrp2bp, Pcsk1, Foxb1, Ripply3, Col4a2, Nsun5, Tbxas1,
Galnt11, Chrm2, Ppip5k2, Gal3st4, Crybb1, Insyn2a, Has2, Adh7, Ubxn8, Gpank1, Mdga2, Cckar, Erbb2, Etv3, Aktip, Ntm, Fscn2, Fbf1, Pnck, Osbpl6, Prph, Mtfr1, Htra1, Atpaf1, Arhgef12,
Rbmx2, Pxn, Guca2b, Saa1, Dio3, Slc16a4, Pipox, Scn11a, Dok5, Dnajb12, Stim1, Rcan1, Gabra3, Znhit1, Kat2b, Crhr1, Gne, Adam33, Pde4a, Grin3a, Yars1, Rcc1l, Gpatch3, CYP4F8, Pla2g4a,
Nfs1, Serpini1, Mfsd6l, Clip4, Mypn, Pip, Bcl2l12, Ube2f, Tmem125, Lhx5, Hars1, Phtf1, C10ORF10, Aldh1l2, Gnat1, C16ORF92, Sh3bp5l, Hsd17b2, Bdkrb2, Pcmtd1, Sgpp2, Chek1, Plk1, Asgr1, Dexi,
Efna5, Nnmt, Slx4, Vamp1, Ap4b1, Slco4a1, Slc11a2, Col6a1, Det1, Etv6, Ctf1, Dhcr7, Oaz3, Gtf2h2, Rabep2, Omg, Fgf20, Stc1, Mtf1, Gfi1b, Ugp2, Tnni3k, Slc35b2, Hes6, Rusc1,
Ptgir, Pglyrp2, Hnf1b, Dlx1, L2hgdh, N4bp2l1, Dcaf17, Adm, Nr4a1, Lair1, Lsm2, Tmem11, St8sia5, Gsta3, Sgcd, Gmfb, Ubl3, Washc1, Gna15, Meis2, Cd1d1, Nxph4, Adcy7, Aplf, Tnfsf15,
Slc16a14, B4galt6, Msrb2, Myh14, Tut1, Taf4b, Tmem100, AMELY, Adamts2, Slc10a6, Sirt3, Prss12, Trnau1ap, Slc26a8, Cyp7a1, ZNF705A, Rab7b, Foxd3, MS4A6A, Gnaz, Bid, Znrf2, Sirt5, Igf2bp3, Lins1,
Gas1, Rrp36, Bag2, Dpf2, Kcnk18, Abhd11, Prss56, Rax, UGT1A4, Tyms, C6ORF203, Dpagt1, Rhcg, Hlcs, Mcrip2, Fgl2, Cby3, Zscan20, Tbata, Gpr87, Gabrp, Rfk, Pcdhb12, Sstr5, Pex5,
ADSS, Sfrp1, Akap1, Nrap, Mdfic, Slc32a1, Emd, Lig1, Fgf9, Clec1b, Gtf2h4, Fbln2, Gnb5, Atp5mf, Duoxa1, Fstl3, Wdr18, Rps13, Tmem128, Leprot, Pax8, Rps6ka6, Sinhcaf, Ldoc1, Myh11,
Spon2, Clptm1l, Trappc2l, Manea, C10ORF35, F2, Acadvl, Kash5, Apbb3, Riok1, Trpm2, Pcdh7, Ubd, Slc45a3, KIAA1522, Gjd2, Trh, Timd4, Pdgfa, Wdr11, Akr1b10, Gadd45b, Gba1, Entpd6, Pllp,
Htr1b, Taf1d, Sema4f, Dlk1, Tmem101, Muc6, Dlx5, Zmat5, Caln1, Abhd16a, Npffr2, Pvalb, Tmem14a, Spock1, Tnfrsf12a, Uncx, Grem2, Acbd6, Serpinc1, Cmtm4, Tex10, Cmc1, Gch1, Adcy3, Mrps18b,
Isl1, Proc, Mrps12, Pam16, Lrrc49, Bmper, Ndufa6, Lsm4, Lgals2, Tnni3, Naa10, Kcnv2, Galnt12, Rasgef1c, C9ORF16, Krt7, Sbsn, Cxcl16, Bud23, Adgrl2, Cnr2, Timm17a, Ppm1m, Tmem143, Arhgdig
